Wee1-like protein kinase (WEE1)
Therapeutic Target Database, clinical trial target

Gene: WEE1
Synonyms: Wee1A kinase; WEE1hu
Class: Kinase
EC number: EC 2.7.10.2
Function: Specifically phosphorylates and inactivates cyclin B1-complexed CDK1 reaching a maximum during G2 phase and a minimum as cells enter M phase. Phosphorylation of cyclin B1-CDK1 occurs exclusively on 'Tyr-15' and phosphorylation of monomeric CDK1 does not occur. Its activity increases during S and G2 phases and decreases at M phase when it is hyperphosphorylated. A correlated decrease in protein level occurs at M/G1 phase, probably due to its degradation. Acts as a negative regulator of entry into mitosis (G2 to M transition) by protecting the nucleus from cytoplasmically activated cyclin B1-complexed CDK1 before the onset of mitosis by mediating phosphorylation of CDK1 on 'Tyr-15'.

Drugs by highest clinical status
Phase 2: MK-1775 (inhibitor); ZN-c3
Investigative: 9-hydroxypyrrolo[3,4-c]carbazole-1,3(2H,6H)-dione (inhibitor)
